Organism: Schizosaccharomyces pombe
Source: Gene Ontology annotations
Aspect: molecular function
Evidence codes: IEA electronic annotation

Genes annotated directly (2):
- ssd1: enables, IEA
- ssd2: enables, IEA

GO term: succinate-semialdehyde dehydrogenase [NAD(P)+] activity
Catalysis of the reaction: succinate semialdehyde + NAD(P)+ + H2O = succinate + NAD(P)H + H+.
Identifier: GO:0009013
Parent terms: is a oxidoreductase activity, acting on the aldehyde or oxo group of donors, NAD or NADP as acceptor
Child terms with annotated genes: succinate-semialdehyde dehydrogenase (NAD+) activity (2); succinate-semialdehyde dehydrogenase (NADP+) activity (2)
